# Chlorfenazole

Organism: Homo sapiens
Source: Probes & Drugs

Targets (5):
- ALDH1A1 (aldehyde dehydrogenase 1 family member A1): biochemical pActivity 4.4
- GPR55 (G protein-coupled receptor 55): biochemical pActivity 5.65
- KDM4E (lysine demethylase 4E): biochemical pActivity 4.55
- NPC1 (NPC intracellular cholesterol transporter 1): biochemical pActivity 5.55
- RAB9A (RAB9A, member RAS oncogene family): biochemical pActivity 5.7
